# PD226930

Organism: Homo sapiens
Source: Probes & Drugs

Targets (5):
- CYP1A2 (cytochrome P450 family 1 subfamily A member 2): biochemical pActivity 8.1
- CYP2C9 (cytochrome P450 family 2 subfamily C member 9): biochemical pActivity 5.95
- MAPK10 (mitogen-activated protein kinase 10): biochemical pActivity 5.16
- MAPT (microtubule associated protein tau): biochemical pActivity 4.85
- CYP2C19 (cytochrome P450 family 2 subfamily C member 19): biochemical pActivity 4.75
